GO term: transcription factor TFIIIB complex
Species: Drosophila melanogaster
Database: Gene Ontology annotations
Description: A transcription factor complex that is involved in regulating transcription from RNA polymerase III (Pol III) promoters. TFIIIB contains the TATA-binding protein (TBP) and two Pol III-specific proteins, B'' and BRF.
Identifier: GO:0000126
Parent terms: is a RNA polymerase III transcription regulator complex
Aspect: cellular component
Evidence codes: IBA biological aspect of ancestor; IDA direct assay

Genes annotated directly (3):
- Bdp1 (B double prime 1): part of, IDA PMID:27112515; IBA
- Brf (Brf RNA polymerase III subunit): part of, IDA PMID:27112515; IBA
- Tbp (TATA binding protein): part of, IDA PMID:27112515; IDA PMID:9218440
